odorant positive chemotaxis defective
Caenorhabditis elegans, WormBase phenotype annotations

Animals fail to move towards attractive volatile organic molecules. In C. elegans, these compounds are sensed by the AWA and AWC neurons.

Identifier: WBPhenotype:0001438
Parent terms: is a positive chemotaxis defective; is a odorant positive chemotaxis variant
Child terms with annotated genes: diacetyl chemotaxis defective (18); isoamyl alcohol chemotaxis defective (28); pyrazine chemotaxis defective (15); AWC odorant chemotaxis defective (23); AWA odorant chemotaxis defective (6); butanone chemotaxis defective (16); trimethylthiazole chemotaxis defective (11)

Genes whose perturbation gives this phenotype (19):
- ceh-36 (Homeobox protein ceh-36): (allele) WBPaper00031959; (allele) WBPaper00067554
- che-11 (WD_REPEATS_REGION domain-containing protein): (allele) WBPaper00001786
- che-13 (Intraflagellar transport protein che-13): (allele) WBPaper00001786
- che-2 (WD_REPEATS_REGION domain-containing protein): (allele) WBPaper00001786
- che-3 (Cytoplasmic dynein 2 heavy chain 1): (allele) WBPaper00001786
- che-7 (Innexin): (allele) WBPaper00001786
- daf-10 (Intraflagellar transport protein 122 homolog): (allele) WBPaper00001786
- daf-11 (Receptor-type guanylate cyclase daf-11;guanylate cyclase): (allele) WBPaper00031959
- mec-2 (Band 7 domain-containing protein;Mechanosensory protein 2): (allele) WBPaper00001786
- nsy-1 (Mitogen-activated protein kinase kinase kinase nsy-1;mitogen-activated protein kinase kinase kinase): (allele) WBPaper00067554
- odr-1 (guanylate cyclase): (allele) WBPaper00031959
- odr-3 (Guanine nucleotide-binding protein alpha-17 subunit): (allele) WBPaper00031959
- osm-1 (Intraflagellar transport protein osm-1): (allele) WBPaper00001786
- osm-3 (Osmotic avoidance abnormal protein 3): (allele) WBPaper00031959
- osm-5 (Intraflagellar transport protein 88 homolog): (allele) WBPaper00001786
- osm-6 (Intraflagellar transport protein 52 C-terminal domain-containing protein): (allele) WBPaper00001786
- tax-2 (Cyclic nucleotide-binding domain-containing protein): (allele) WBPaper00001786; (allele) WBPaper00031959
- tax-4 (Cyclic nucleotide-gated channel): (allele) WBPaper00001786
- tax-6 (Serine/threonine-protein phosphatase 2B catalytic subunit): (allele) WBPaper00001786

Further genes annotated to more specific terms (49):
- atp-3 (Oligomycin sensitivity conferral protein)
- cdkr-3 (CDK5RAP3 protein homolog)
- ctbp-1 (C-terminal-binding protein 1)
- daf-12 (Nuclear hormone receptor HR3;Nuclear hormone receptor family member daf-12)
- daf-16 (Forkhead box protein O)
- daf-25 (Dauer abnormal formation protein 25)
- daf-7 (Dauer larva development regulatory growth factor daf-7)
- egl-32
- egl-4 (cGMP-dependent protein kinase;cGMP-dependent protein kinase egl-4)
- exp-1 (Gamma-aminobutyric acid receptor exp-1)
- frh-1 (Frataxin, mitochondrial)
- gcy-28 (Receptor-type guanylate cyclase gcy-28)
- gpc-1 (Guanine nucleotide-binding protein subunit gamma)
- gpc-2 (G protein gamma domain-containing protein)
- grk-2 (G protein-coupled receptor kinase 2)
- heri-1 (Chromo domain-containing protein)
- hyls-1 (Centriolar and ciliogenesis-associated protein hyls-1;Hydrolethalus syndrome protein 1 homolog)
- inx-19 (Innexin-19)
- kap-1 (Kinesin-associated protein)
- let-60 (Ras protein let-60)
- lin-45 (Raf homolog serine/threonine-protein kinase)
- mek-2 (Dual specificity mitogen-activated protein kinase kinase mek-2)
- myrf-1 (Myelin regulatory factor homolog 1, N-terminal)
- nrf-5 (Nose resistant to fluoxetine protein 5)
- ocr-2 (Ion transport domain-containing protein)
- odr-10 (Serpentine receptor class r-10)
- odr-2 (Homolog of Odr-2 (Two);Protein quiver;Protein sleepless)
- odr-4 (Odorant response abnormal protein 4)
- odr-5
- odr-6
- odr-7 (Nuclear hormone receptor family member odr-7)
- odr-8 (Ufm1-specific protease)
- olrn-1 (G_PROTEIN_RECEP_F1_2 domain-containing protein)
- osm-9 (Ion transport domain-containing protein)
- oxi-1 (Ubiquitin-protein ligase E3B)
- ptc-1 (Protein patched homolog 1;SSD domain-containing protein)
- qua-1 (Protein qua-1)
- R13H8.3 (ncRNA)
- R13H8.4 (ncRNA)
- R13H8.5 (ncRNA)
- R13H8.6
- rgs-3 (RGS domain-containing protein;Regulator of G-protein signaling rgs-3)
- rpi-2 (Protein XRP2)
- str-2 (Serpentine receptor class r-10)
- uba-5 (Ubiquitin-like modifier-activating enzyme 5)
- vha-6 (V-type proton ATPase 116 kDa subunit a 3)
- W02B3.8 (ncRNA)
- wdr-60 (WD Repeat protein)
- Y48G1A.8
